Pulmonary vascular smooth muscle cells
Homo sapiens, PanglaoDB

Organ: Smooth muscle
Germ layer: Mesoderm

Other markers (2):
ANGPT1, PDGFRB
